Organism: Homo sapiens
Source: miEAA, miRTarBase mature

microRNAs (1):
hsa-miR-375-3p

microRNA set: DGLUCY
